Organism: Homo sapiens
Source: miEAA, miRTarBase mature

microRNAs (19):
hsa-miR-124-3p hsa-miR-1295b-3p hsa-miR-15a-3p hsa-miR-216a-5p hsa-miR-216b-5p hsa-miR-24-3p hsa-miR-3065-3p hsa-miR-383-3p hsa-miR-4284 hsa-miR-4514 hsa-miR-451b hsa-miR-4645-5p hsa-miR-4673 hsa-miR-4692 hsa-miR-4717-5p hsa-miR-4755-3p hsa-miR-5704 hsa-miR-6507-5p hsa-miR-6787-3p

microRNA set: SLU7
